Organism: Mus musculus
Source: Mouse Genome Informatics, Mammalian Phenotype annotations of single-gene genotypes

Genes whose perturbation gives this phenotype (2):
- Adamts1 (ADAM metallopeptidase with thrombospondin type 1 motif 1): Adamts1<tm1Hku>/Adamts1<tm1Hku> PMID:10811842
- Esrrg (estrogen-related receptor gamma): Esrrg<tm1Rev>/Esrrg<tm1Rev> PMID:21138943

Phenotype: absent kidney papilla
absence of the apex (tip) of a renal pyramid i.e. the location where each medullary pyramid empties urine into a minor calyx
Identifier: MP:0011303
Synonyms: absent kidney papillae; absent renal papilla
Parent terms: is a abnormal kidney papilla morphology
